# MEF2C (myocyte enhancer factor 2C)

Organism: Homo sapiens
Source: ChEA3 tissue library, circulatory
Content: genes co-expressed with the factor in samples of this tissue

Co-expressed genes (300):
RDX, UACA, TCF4, ELK4, LRRC8B, LPAR6, RNF38, EPB41L4A, CNKSR3, ELMO1, NUDT3, SULT1C4, RGS5, NFIB, RNF152, LYN, NLK, FCHO2, BKGD, STARD8, TACC1, ABI2, GCNT2, COBLL1, PEX26,
MAST4, ZCCHC14, FXYD6, TMEM170B, MTSS1, PUM2, LCORL, FMNL3, ITSN2, RFX3, ATRX, PLEKHA1, NAA16, ATF7IP, NCBP3, ICE2, BPTF, PCDH17, POU2F1, POGZ, QKI, MBNL1, PROX1, AEBP2, BAZ2B,
LYVE1, HIP1, MBTD1, CCP110, ZNF678, NFAT5, SREK1IP1, ZEB1, AIF1L, CCNI, NFIA, GUCY1B1, RP11-23F23.3, RAPGEF5, WASL, EPM2AIP1, CERT1, ARPP19, MTF2, CYYR1, AGO4, LIMD1, PHIP, ADA2, LRRC57,
GAB1, USF3, CEP68, RAP1A, ARL5A, USP31, RAD51D, FRMD3, SKAP2, ITGA10, STOM, SLF2, ZNF43, TRAK1, MTMR10, FAM241A, RSF1, TMC7, EIF4E3, TM4SF18, CHD7, SPRY3, IREB2, RPS6KA5, LDB2,
SSH2, NHSL2, PDS5B, TAF8, SYNE3, LRRC4, GASK1B, RASGRP3, ARL5B, TMEM170A, RIMKLB, TIA1, ZNF708, KALRN, CENPC, ROCK2, NFATC3, USP49, HMBOX1, FAM111A, SANBR, DACH1, DNM3, UBXN7, MYEF2,
RPS6KA3, ZFP14, GUCY1A1, PPM1D, EIF4BP5, VEZF1, RUNX1T1, GAS2L3, DDX6, NCOR1, SUZ12, PPP2R5E, MSL2, ARPIN, DENND6A, KRABD5, ZNF254, BTBD3, MGAT4A, AFF1, CBR4, TTC7B, RBM26, SYNJ2BP, KIAA1671,
CD34, INO80C, ZNF587, TNRC6B, ATOSA, MLLT10, PIAS1, PHACTR4, ADAT2, RALGAPA2, KAT2B, MYO5C, CFAP54, FNDC3A, ZBTB20, BTBD7, CLASP2, CBX5, ARID4A, MED28, FCHSD2, EMCN, COX18, SLC25A30, STRN,
CTDSPL2, CTTNBP2NL, SGK3, APOL4, CNOT6L, STAU2, ARL15, LATS1, RP11-432F4.2, HNRNPA1P56, SUGT1, KLF8, SEMA6D, GCOM1, KLHL6, ZFP36L1, ZNF75D, DDX17, VGLL4, HNRNPA1P12, UBXN4, HNRNPA1P14, HECW2, MARK1, IRAK4,
FLI1, PMCH, ARID1B, ZNF8, HNRNPA1P22, UBN2, NPAT, CREB1, RREB1, IKBKB, GAB3, MTCO1P2, TRDMT1, ZNF660, CD302, ZNF506, TJP1, RP1-228H13.2, HNRNPH1, GFOD1, TMEM150C, CDC42BPA, WAC, LRRC37A16P, ZNF280D,
BCL2L11, GMCL1, PAPOLA, LRRC37BP1, NIPBL, TMOD3, HOOK3, WWTR1, CMKLR1, VAMP4, FAM221A, C4orf36, ZNF445, ADARB1, SHROOM4, SOS2, NUCKS1, TMEM245, IL15, ARHGEF6, BTG2, HNRNPA1P34, KRT18P44, ZBTB44, SLC47A1,
ZNF791, SAV1, UBE2J1, ZNF107, DCP2, RPL23AP51, CCSER2, DCAF16, SLC25A40, CIPC, MTRNR2L4, SRGAP2B, ATAD2B, ZNF677, RP11-382A20.3, AK9, SCAF11, CC2D2B, NAALAD2, RPL31P1, KRAS, ITPKB, AGO3, ANKRD40, KLF3,
INIP, PCMTD2, TBC1D1, CCDC88A, MYO15B, ZNF100, CELF1, ATF7, JAM2, BLOC1S6, CPNE5, OPHN1, EYS, CALCRL, NHLRC2, MIPOL1, BTF3P12, HNRNPA1P61, MTCO2P11, CASD1, SOS1, MBNL3, TMEM168, PCM1, MOB1A
